neutropenia
Drosophila melanogaster, Alliance of Genome Resources disease annotations

A decrease in the number of NEUTROPHILS found in the blood.

Identifier: DOID:1227
Synonyms: DECREASED TOTAL NEUTROPHIL COUNT; neutropenias
Parent terms: is a agranulocytosis
Child terms with annotated genes: severe congenital neutropenia (11); poikiloderma with neutropenia (1); X-linked dyserythropoietic anemia (2)
Evidence codes: IEA electronic annotation

Associated genes (60):
- Acer (Angiotensin-converting enzyme-related): implicated via orthology, IEA based on ACE (Hsa)
- Ance (Angiotensin converting enzyme): implicated via orthology, IEA based on ACE (Hsa)
- Ance-2 (Ance-2): implicated via orthology, IEA based on ACE (Hsa)
- Ance-3 (Ance-3): implicated via orthology, IEA based on ACE (Hsa)
- Ance-4 (Ance-4): implicated via orthology, IEA based on ACE (Hsa)
- Ance-5 (Ance-5): implicated via orthology, IEA based on ACE (Hsa)
- CG10226 (uncharacterized protein): implicated via orthology, IEA based on ABCB1 (Hsa)
- CG8891 (uncharacterized protein): implicated via orthology, IEA based on ITPA (Hsa)
- Cyp18a1 (Cytochrome P450 18a1): implicated via orthology, IEA based on CYP2C8 (Hsa)
- Cyp303a1 (Cytochrome P450 303a1): implicated via orthology, IEA based on CYP2C8 (Hsa)
- Cyp304a1 (Cytochrome P450 304a1): implicated via orthology, IEA based on CYP2C8 (Hsa)
- Cyp305a1 (Cytochrome P450 305a1): implicated via orthology, IEA based on CYP2C8 (Hsa)
- Cyp6a13 (Cytochrome P450 6a13): implicated via orthology, IEA based on CYP3A5 (Hsa)
- Cyp6a14 (Cytochrome P450 6a14): implicated via orthology, IEA based on CYP3A5 (Hsa)
- Cyp6a16 (Cytochrome P450 6a16): implicated via orthology, IEA based on CYP3A5 (Hsa)
- Cyp6a17 (Cytochrome P450 6a17): implicated via orthology, IEA based on CYP3A5 (Hsa)
- Cyp6a18 (Cytochrome P450 6a18): implicated via orthology, IEA based on CYP3A5 (Hsa)
- Cyp6a19 (Cytochrome P450 6a19): implicated via orthology, IEA based on CYP3A5 (Hsa)
- Cyp6a20 (Cytochrome P450 6a20): implicated via orthology, IEA based on CYP3A5 (Hsa)
- Cyp6a23 (Cytochrome P450 6a23): implicated via orthology, IEA based on CYP3A5 (Hsa)
- Cyp6a8 (Cytochrome P450 6a8): implicated via orthology, IEA based on CYP3A5 (Hsa)
- Cyp6a9 (Cytochrome P450 6a9): implicated via orthology, IEA based on CYP3A5 (Hsa)
- Cyp6d2 (Cytochrome P450 6d2): implicated via orthology, IEA based on CYP3A5 (Hsa)
- Cyp6d4 (Cytochrome P450 6d4): implicated via orthology, IEA based on CYP3A5 (Hsa)
- Cyp6g1 (Cytochrome P450 6g1): implicated via orthology, IEA based on CYP3A5 (Hsa)
- Cyp6g2 (Cytochrome P450 6g2): implicated via orthology, IEA based on CYP3A5 (Hsa)
- Cyp6v1 (Cytochrome P450 6v1): implicated via orthology, IEA based on CYP3A5 (Hsa)
- Cyp6w1 (Cytochrome P450 6w1): implicated via orthology, IEA based on CYP3A5 (Hsa)
- Cyp9b1 (Cytochrome P450 9b1): implicated via orthology, IEA based on CYP3A5 (Hsa)
- Cyp9b2 (Cytochrome P450 9b2): implicated via orthology, IEA based on CYP3A5 (Hsa)
- Cyp9c1 (Cytochrome P450 9c1): implicated via orthology, IEA based on CYP3A5 (Hsa)
- Cyp9f2 (Cytochrome P450 9f2): implicated via orthology, IEA based on CYP3A5 (Hsa)
- Cyp9f3 (Cytochrome P450 9f3): implicated via orthology, IEA based on CYP3A5 (Hsa)
- Cyp9h1 (Cytochrome P450 9h1): implicated via orthology, IEA based on CYP3A5 (Hsa)
- Ercc1 (Ercc1): implicated via orthology, IEA based on ERCC1 (Hsa)
- flr (flare): implicated via orthology, IEA based on WDR1 (Hsa)
- GstT1 (Glutathione S transferase T1): implicated via orthology, IEA based on GSTT1 (Hsa)
- GstT2 (Glutathione S transferase T2): implicated via orthology, IEA based on GSTT1 (Hsa)
- GstT3 (Glutathione S transferase T3): implicated via orthology, IEA based on GSTT1 (Hsa)
- GstT4 (Glutathione S transferase T4): implicated via orthology, IEA based on GSTT1 (Hsa)
- Mdr49 (Multi drug resistance 49): implicated via orthology, IEA based on ABCB1 (Hsa)
- Mdr50 (Multi drug resistance 50): implicated via orthology, IEA based on ABCB1 (Hsa)
- Mdr65 (Multi drug resistance 65): implicated via orthology, IEA based on ABCB1 (Hsa)
- MRP (Multidrug-Resistance like Protein 1): implicated via orthology, IEA based on ABCC2 (Hsa)
- Oatp33Ea (Organic anion transporting polypeptide 33Ea): implicated via orthology, IEA based on SLCO1B3 (Hsa)
- Oatp58Da (Organic anion transporting polypeptide 58Da): implicated via orthology, IEA based on SLCO1B3 (Hsa)
- Oatp58Db (Organic anion transporting polypeptide 58Db): implicated via orthology, IEA based on SLCO1B3 (Hsa)
- Oatp58Dc (Organic anion transporting polypeptide 58Dc): implicated via orthology, IEA based on SLCO1B3 (Hsa)
- p53 (p53): implicated via orthology, IEA based on TP53 (Hsa)
- PolD1 (DNA polymerase delta subunit 1): implicated via orthology, IEA based on POLD1 (Hsa)
- rb (ruby): implicated via orthology, IEA based on AP3B1 (Hsa)
- sens-2 (senseless-2): implicated via orthology, IEA based on GFI1 (Hsa)
- Sod2 (Superoxide dismutase 2 (Mn)): implicated via orthology, IEA based on SOD2 (Hsa)
- Srp54k (Signal recognition particle 54k): implicated via orthology, IEA based on srp54 (Dre)
- Stat92E (Signal-transducer and activator of transcription protein at 92E): implicated via orthology, IEA based on STAT2 (Hsa); IEA based on Stat3 (Rno)
- su(r) (suppressor of rudimentary): implicated via orthology, IEA based on DPYD (Hsa)
- Ugt302K1 (UDP-glycosyltransferase family 302 member K1): implicated via orthology, IEA based on UGT1A1 (Hsa)
- Ugt35C1 (UDP-glycosyltransferase family 35 member C1): implicated via orthology, IEA based on UGT1A1 (Hsa)
- Ugt49B2 (UDP-glycosyltransferase family 49 member B2): implicated via orthology, IEA based on UGT1A1 (Hsa)
- Xpd (Xeroderma pigmentosum D): implicated via orthology, IEA based on ERCC2 (Hsa)

Further genes annotated to more specific terms (12):
Sec61alpha, Srp68, CG4230, jagn, Vps45, G6P, zetaCOP, WASp, chif, srp, CG16790, GATAd
